Organism: Homo sapiens
Source: miEAA, NPInter precursor

microRNAs (1):
hsa-mir-26a-1

microRNA set: WWP2
